Organism: Homo sapiens
Source: Probes & Drugs

Targets (6):
- HTR2A (5-hydroxytryptamine receptor 2A): cellular pActivity 7.92
- HTR2C (5-hydroxytryptamine receptor 2C): cellular pActivity 6.4
- ADRA1B (adrenoceptor alpha 1B): biochemical pActivity 5.68
- ADRA1D (adrenoceptor alpha 1D): biochemical pActivity 5.68
- ADRA1A (adrenoceptor alpha 1A): biochemical pActivity 5.68
- KCNH2 (potassium voltage-gated channel subfamily H member 2): biochemical pActivity 5.24; cellular pActivity 5.24

Compound: PD180676
